ceramide phosphoethanolamine synthase activity
Caenorhabditis elegans, Gene Ontology annotations

Catalysis of the reaction: an N-acyl-sphingoid base + CDP-ethanolamine = an N-acyl-sphingoid 1-phosphoethanolamine + CMP + H+.

Identifier: GO:0002950
Parent terms: is a phosphotransferase activity, for other substituted phosphate groups
Aspect: molecular function
Evidence codes: IBA biological aspect of ancestor

Genes annotated directly: enables, IBA (5):
F53B1.2, sms-1, sms-2, sms-3, sms-5
